Organism: Homo sapiens
Source: DisGeNET, curated associations
Class: Neoplastic Process

Associated genes (5):
- GNA11 (G protein subunit alpha 11): score 0.40; ORPHANET; 2 papers
- GNAQ (G protein subunit alpha q): score 0.40; ORPHANET; 2 papers
- BAP1 (BRCA1 associated deubiquitinase 1): score 0.40; ORPHANET; 2 papers
- SF3B1 (splicing factor 3b subunit 1): score 0.40; ORPHANET; 2 papers
- CYSLTR2 (cysteinyl leukotriene receptor 2): score 0.40; ORPHANET; 1 papers

Disease: Malignant melanoma of choroid
UMLS: C0346388
